Organism: Homo sapiens
Source: ChEA3 tissue library, pancreas
Content: genes co-expressed with the factor in samples of this tissue

Co-expressed genes (300):
PRR15, EPHA1, CLDN4, PRSS8, TRAF4, NHSL3, LRRC31, CCDC120, TMEM92, PLEKHG6, DTX4, WFDC2, KRT19, DUSP6, SPINT1, ST14, RAB25, CGN, GRHL2, CDH3, MARCKSL1, PRMT2IP, NECTIN2, INAVA, METRNL,
QSOX1, FNDC11, SLC16A5, TSPAN14, KRT8, KLF5, PLEKHA7, MIDN, PRKCSH, CRYBG2, CAPN1, LYPLA2, ACSF2, NYNRIN, JUP, RAMP1, STYK1, MEX3D, GJB4, SH3BP1, PRR5-ARHGAP8, CAMSAP3, MDFI, ERBB3, EPB41L1,
LGALS3, PKP2, NR2F6, MMP15, FBLIM1, HEPH, ESRP1, GATA6, FGD6, KRT18, GRPR, DHRS3, ZNF703, EPN3, AOC1, EZR, EPHB4, LIPM, ZNF710, PRAG1, SLC45A3, LSR, ANXA3, GIPC1, F11R,
DSG2, RRBP1, SHANK2, EFNA2, B3GNT3, ANKRD22, GPRC5C, CTBP2, MARK2, SPHK2, REEP6, FOXA1, DOK4, MED25, MUC20, RHOC, LMTK3, PRSS22, MGAT3, CDC42BPG, ARHGEF18, ATXN7L3, TJP3, MPZL2, LAD1,
TNFRSF10B, ARHGAP39, LRRC8A, ZBTB42, SERINC2, KIF13B, SLC37A1, ZFP36L1, BCL2L1, LASP1, PLCD1, ZFP36L2, CDS1, IER5L, GALM, TJP2, RBBP8NL, SACK1H, LRATD2, MAN2B1, MPST, TSPAN6, TMEM139, KLK10, VIL1,
LY6E, NIPAL1, SPTLC2, TMEM132A, TP53I11, LRRC1, SHROOM3, EFNB1, PLCB3, SEMA4G, MOV10, FOXQ1, SMARCA4, PLEKHG3, CACNB3, CLDN23, HOXA3, PATZ1, S100P, KRT7, F3, RAB43, GALNT5, STAP2, C6orf132,
PHETA1, ABHD17C, DDAH2, AJUBA, ADCY6, TYRO3, PKP3, GAL3ST1, ESRP2, MID1IP1, TST, HES1, GALNT12, RBMS2, CADM4, MIER2, LIMK1, ARHGEF16, ZDHHC3, DLG3, ADAM8, KRT19P1, SPTAN1, CIDEC, OR7E91P,
PLEK2, RTKN, RTN4R, SLC52A3, TMEM265, HIC2, TRNP1, ARHGEF19, TSPAN1, SLC35A2, PPP1R26, LPCAT4, CORO2A, ABHD11, RNF39, TRIOBP, S100A16, CDX2, NOL4L, CARD10, IER2, FOXJ1, TCN2, LINC03040, AGR2,
VILL, DTX2, MACC1, TINAGL1, AGRN, ST6GALNAC1, ZNF219, TCF3, PPARG, LRRN1, ATP13A2, SOWAHB, ARID3B, PIK3C2B, MMEL1, HSPG2, FBRSL1, KALRN, RAB11FIP4, SERINC5, EPHB6, MAL2, SCAF1, MISP, STXBP2,
ZNF837, TCF7L2, SOX13, IQANK1, ATG9B, IGFBP6, CDC42EP1, ETV4, SLC9A1, SLC2A10, RP11-129B9.2, RIPK4, GSTP1, SOX4, STRN4, CNN2, CTNND1, RCC2, TRIM31, RP5-1187M17.10, SYNGR2, WDR38, TMEM102, BBC3, TRIM15,
GRB7, IGDCC4, FER1L4, LLGL1, KRTAP3-1, HYAL2, ARID3A, IGDCC3, GALE, TMEM256-PLSCR3, MOGS, SOX9, BIK, SLC44A2, MED16, RARG, RHOF, KRT8P11, RP11-757F18.3, GJB3, IGSF9, DAPK3, SRMS, GATA4, TMEM94,
GGT8P, EFHD2, EPHA2, TET3, SH2D3A, IFT140, RBPMS, GREB1L, CD276, MYH14, SCRIB, CDH24, IHH, CHERP, TSPAN15, GPC4, TEAD3, QPRT, ITPK1, TMT1B, TGIF2, LGALS3BP, NKIRAS2, VSIG10L, ERBB2

Transcription factor: OVOL1 (ovo like transcriptional repressor 1)
